Structure: thin descending limb of inner stripe of outer medulla
Species: Mus musculus
Database: Alliance of Genome Resources curated wild-type expression
Identifier: EMAPA:29681
Parent terms: part of loop of Henle of inner stripe of outer medulla
Aspect: anatomical structure

Genes expressed here (15):
- Actc1 (actin, alpha, cardiac muscle 1): (TS28, RNA in situ)
- Aqp1 (aquaporin 1): (TS28, immunohistochemistry); (TS28, immunohistochemistry) PMID:18618131; 1 more
- Clcnkb (chloride channel, voltage-sensitive Kb): (TS28, RNA in situ)
- Fxyd2 (FXYD domain-containing ion transport regulator 2): (TS28, RNA in situ)
- Gprc5a (G protein-coupled receptor, family C, group 5, member A): (TS28, RNA in situ)
- Hhex (hematopoietically expressed homeobox): (TS28, RNA in situ)
- Itga7 (integrin alpha 7): (TS28, RNA in situ)
- Lamb1 (laminin B1): (TS28, RNA in situ)
- Lig1 (ligase I, DNA, ATP-dependent): (TS28, RNA in situ)
- Pax8 (paired box 8): (TS28, RNA in situ)
- Slc14a2 (solute carrier family 14 (urea transporter), member 2): (TS28, RNA in situ)
- Slc17a3 (solute carrier family 17 (sodium phosphate), member 3): (TS28, RNA in situ)
- Slc6a13 (solute carrier family 6 (neurotransmitter transporter, GABA), member 13): (TS28, RNA in situ)
- Slc6a18 (solute carrier family 6 (neurotransmitter transporter), member 18): (TS28, RNA in situ)
- Spp1 (secreted phosphoprotein 1): (TS28, RNA in situ)
